Structure: SM1R.aaa
Species: Caenorhabditis elegans
Database: WormBase anatomy annotations
Description: post-embryonic cell of pedigree SM1R.aaa
Identifier: WBbt:0007300
Parent terms: is a post-embryonic cell

Genes expressed here (1):
- dig-1 (Mesocentin): WBPaper00028377
